Gigantomastia
Homo sapiens, Enrichr library Rare Diseases AutoRIF ARCHS4 Predictions

Set type: genes associated with a disease
Resource: https://amp.pharm.mssm.edu/geneshot/

Genes (200):
ABCC1, ACIN1, ACTN4, ADAM15, ADIPOR2, AGT, AHCY, AHSG, AKT1, AKT1S1, ALB, ALDH4A1, AMBP, ANAPC2, APH1A, APOB, APOC4-APOC2, APOH, APOM, ARFGAP1, ASGR1, ASGR2, ASL, ATAD3A, ATRN,
ATXN2L, ATXN7L3, BAG6, BLTP2, BSG, C2, C3, C4A, C5, CALR, CAPN1, CARM1, CCAR2, CERS2, CFB, CHERP, CLPTM1, CLUH, COASY, CPB2, CPSF1, DCAF15, DDX54, DHCR7, DHX37,
DIAPH1, DNM2, DUSP9, EEF2, EIF3B, EIF4G1, EIF4H, EPHX1, ERF, ESYT1, F11, F5, F7, FGFR4, FGL1, FLII, FTCD, FURIN, GAA, GAK, GANAB, GATAD2A, GCN1, GJB1, GLUD1,
GNB2, GTF3C1, HCFC1, HDGF, HDLBP, HIRA, HNRNPL, HNRNPUL1, HPN, INTS1, IRAK1, ISY1-RAB43, ITIH2, ITIH3, KDM5C, KHNYN, KHSRP, KIAA2013, KLF16, LMNB2, LONP1, LRP5, LRRC59, MAT1A, MAZ,
MGAT4B, MOGS, MST1, MST1P2, MYBBP1A, NACC1, NCLN, NDOR1, NELFB, NOMO1, NOMO2, NOP9, NUCB1, OGFR, ORM2, P4HB, PAH, PBX2, PC, PCK2, PCNX3, PCYT2, PDIA4, PES1, PHRF1,
PIEZO1, PNPLA6, POLRMT, POM121, PPP6R1, PRKCSH, PROC, PRODH2, PRPF19, PRPF8, PRRC2A, PSMD3, PTBP1, PTPA, PYGL, RAB35, RAB5C, RAVER1, REXO1, RPN1, RPS6KA4, RRBP1, RTEL1, RUSF1, SART1,
SCAF1, SCYL1, SDF4, SEC61A1, SEMA4G, SENP3, SEPHS2, SEPTIN9, SERPINA1, SERPINA11, SERPINA4, SERPINA5, SERPINA7, SERPIND1, SERPINF2, SKIC2, SLC12A4, SLC17A9, SLC26A1, SLC38A3, SLC39A14, SLC39A7, SLC4A2, SMARCD2, SMG5,
SMPD4, SND1, SRRT, STRN4, SUPT6H, SURF4, SZRD1, TAOK2, TJP2, TKT, TM9SF4, TMBIM1, TMEM63B, TPD52L2, TRAF7, TRIM28, U2AF2, UGT2B10, UPF1, USP19, VARS1, VTN, WDR5, XAB2, ZDHHC5
